# ABC-type xenobiotic transporter activity

Organism: Gallus gallus
Source: Gene Ontology annotations
Aspect: molecular function
Evidence codes: IBA biological aspect of ancestor; IEA electronic annotation; ISS sequence or structural similarity

Catalysis of the reaction: ATP + H2O + xenobiotic(in) = ADP + phosphate + xenobiotic(out).

Genes annotated directly (5):
- ABCC1 (ATP binding cassette subfamily C member 1): enables, IEA; IBA; ISS
- ABCC10 (ATP binding cassette subfamily C member 10): enables, IEA; IBA
- ABCC13 (ATP-binding cassette, sub-family C (CFTR/MRP), member 13): enables, IBA
- ABCC2 (ATP binding cassette subfamily C member 2): enables, IEA; IBA
- ABCC3 (ATP binding cassette subfamily C member 3): enables, IEA; IBA

Genes annotated directly: enables, IEA (7):
RALBP1, ABCC4, ABCA3, ABCB1LA, ABCB5, ABCC5, ABCB11

Identifier: GO:0008559
Synonyms: ATP-dependent xenobiotic transmembrane transporter activity; xenobiotic transmembrane transporting ATPase activity
Parent terms: is a xenobiotic transmembrane transporter activity; is a ABC-type transporter activity
